# signal transduction

Organism: Xenopus tropicalis
Source: Gene Ontology annotations
Aspect: biological process
Further genes annotated only to more specific terms: 2895
Evidence codes: IBA biological aspect of ancestor; IEA electronic annotation; ISS sequence or structural similarity

The cellular process in which a signal is conveyed to trigger a change in the activity or state of a cell. Signal transduction begins with reception of a signal (e.g. a ligand binding to a receptor or receptor activation by a stimulus such as light), or for signal transduction in the absence of ligand, signal-withdrawal or the activity of a constitutively active receptor. Signal transduction ends with regulation of a downstream cellular process, e.g. regulation of transcription or regulation of a metabolic process. Signal transduction covers signaling from receptors located on the surface of the cell and signaling via molecules located within the cell. For signaling between cells, signal transduction is restricted to events at and within the receiving cell.

Genes annotated directly (2):
- wnt11 (Wnt family member 11): acts upstream of or within, ISS
- pitpnc1 (phosphatidylinositol transfer protein, cytoplasmic 1): acts upstream of or within, ISS

Genes annotated directly: acts upstream of or within, IEA (372):
tlr8, gnat2, plce1, stk4, dlc1, tlr5, myo9b, ralbp1, fam13b, rgl3, rps6kb1, bcr, tlr6, arhgap12, cradd, kras, ngfr, LOC100498557, pkn1, tlr12, unc5d, arhgap40, gna13, unc5a, plcg1,
arhgap33, ank3, prkcq, grb7, arhgap17, stat3.2, pde8b, il18r1, rap1a, dgkh, arhgap29, pde4a, sh2b1, stat1, sag, plcd3, pde3a, arhgap20b, pde4c, rhpn1, dapk1, tnfrsf21, cobl, dgkq, il1rapl2,
dgki, gnaq, tenm1, rras, akap9, stat4, gnb1, arhgap44, arhgap4, traf3, arhgap15, tenm2, ank1, pde3b, pde7b, vegfd, arr3, sarm1, il1rapl1, tnfrsf1a, tagap, gna14, lep, pde1c, arhgap21,
jak1, gnb5, stat6, sav1, ralgds, traf6, arhgap32, rangap1, dusp22, myd88, LOC100487973, arhgap28, inpp5b, rras2, arhgap9, ppp2r5c, mras, araf, fnbp1l, pidd1, prex2, rin3, grb14, arhgap36, cripto,
tenm4, map3k7, LOC100496658, arhgap18, itk, prkcd, rin2, apbb1ip, gmip, rgs14, sh2b3, tiam1, tifa, rap2c, raph1, myo9a, chrm1, grk7, ecm1, plch1, unc5c, tlr9, traf2, LOC100490096, hip1,
stard13, stat3, cul5, arhgap30, tlr1, sigirr, ppara, plch2, gnao1, pde7a, abl2, gnat1, arhgap27, tnk2, dgkd, pde11a, grb10, irs4, arhgap24, arap3, dgkb, nostrin, ophn1, LOC100495962, dgkz,
plcb2, LOC100485358, stard8, ppp1r12c, fam13a, rapgef6, gnb3, rap2b, rhpn2, pik3r2, gnai2, LOC100492550, grk6, pde9a, rgs12, plcd1, snx27, ldlr, vav2, ank2, stub1, rhebl1, grk4, arhgap6, ocrl,
rtkn2, sh2b2, pik3r1, nfkb2, gpr157, nfkb1, chn1, celsr1, pkn2, plcl2, tradd, arhgap10, ralb, LOC116409708, thoc1, tnfrsf25, chuk, abr, ankdd1a, nras, rock2, irs2, chn2, tlr13, arhgap26,
ppp1r1b, gnai1, arhgap19, arhgap11a, tirap, apln, hgf, fas, tnfrsf14, racgap1.2, rin1, stat2, plcb4, pde8a, ankdd1b, il1r1, mapk6, plcg2, tlr14.3, pde9al, chrm5, gnal, cul3, tlr3, tlr14.2,
grk3, il18rap, nlk, hras, LOC116412347, tlr22, ppp2r5a, sh3bp2, pcnt, vav3, dgkk, rgl2, traf4, arrb1, krasl, arhgap11a.2, LOC100485833, arhgap1, tlr7, rap2a, arrb2, ticam1, LOC100491693, diras3, rxfp2,
tenm3, racgap1, ppp1r12a, epha6, ppard, LOC101732277, ppp1r1c, arhgap35, wnt8a, rapgef2, arap2, rassf10, syde2, rxfp1, pde2a, arhgap8, cripto.2, wnt8b, diras1, pde4d, rsu1, rtkn, plcl1, rasip1, LOC101730712,
gna11, diras2, ccdc88a, tnfrsf10b, sufu, dgka, pde6c, grk1, rassf9, LOC116406628, iqgap1, arhgap22, mapk12 (provisional), pde1b, LOC100488276, ccdc88c, tlr21, LOC100497344, LOC100485927, gdnf, LOC116408821, pde6a, LOC100485974, LOC100494508, plcb1,
map2k5, nradd, pkn3, plcb3, arhgap23, rap1b, ankfn1l, rala, edaradd, ppp1r1a, srgap2, arap1, fnbp1, shb, dthd1, pde4b, arhgap31, ppp2r5e, ppp2r5b, adcy8, rapgef5, rassf1, rit1, pik3ap1, stk3,
gnas, snx17, depdc1, vav1, rock1, tdgf1.3, pde6b, stat5b, depdc1b, arhgap42, celsr3, gnai3, arhgap5, arhgap25, nlk.2, rheb, arhgap45, chrng, cartpt, gnaz, srgap1, unc5b, pde5a, traf1, afdn,
plcd4, raf1, pde10a, gna15, sh3bp1, dgke, LOC100487727, fadd, il1rap, grk5, shf, cfap58, arhgap20, omp, traf5, pde1a, ripk1, rassf7, tlr2, gnb4, XB5889249, braf

Genes annotated directly: acts upstream of or within, IEA | involved in, IBA (22):
ccn3, ccn1l, rassf2, rassf6, irak1, rassf5, ccn1, ccn4, irak2, srgap3, ccn5, rassf4, gkap1, irak4, gab2, gab1, rassf3, dusp22a, ctgfl, tab1, ccn2, ccn6

Genes annotated directly: involved in, IBA (191):
agrn, akap12, anxa1, anxa1.2, anxa1.3, camk1, camk1d, camk1g, camk4, camkv, camkvl, card11, card14, card9, caskin1, caskin2, cblc, cdc42, cdk2, cdk4, cdk6, cntnap1, cntnap2, cntnap4, cntnap5,
commd4, commd6, csnk1a1, csnk1e, csnk1g1, csnk1g2, csnk1g3, dusp1, dusp10, dusp10.2, dusp16, dusp4, dusp5, dusp6, dusp7, dusp8, dusp9, egflam, fam3a, fam3b, fam3d, gab3, gldn, grap, grap2,
grb2, ilkap, impa1, kremen1, kremen2, lama2, lama4, lmbr1, lmbr1l, LOC100490037, LOC100490663, LOC100496171, LOC100496389, LOC100497374, LOC100498055, LOC100498119, LOC101731470, LOC101732936, LOC105947908, LOC105948083, LOC116406787, LOC116408406, magi1, magi2, magi3,
map3k10, map3k9, mob2, mob2.2, mob3a, mob3b, mob3c, mos, mylk2, mylk3, mylk4, myoc, ndrg3, ndrg4, npr3, nrxn1, nrxn2, nrxn3, olfm1, olfm2, olfm3, olfm4, olfml1, olfml2b, olfml3,
or13aq1g, ostf1, phkg1, phkg2, pigr, plpp2, plpp3, plppr1, plppr2, plppr3, plppr4, plppr5, pnck, pomc, pp2d1, ppm1e, ppm1f, ppm1g, ppm1l, prkab1, prkab2, prkg2, ptpn5, ptpn9, ptpn9l,
ptpra, ptprc, ptpre, ptprg, ptprr, ptprz1, rac2, rasd1, rasd2, rhoa.2, rhob, rhobtb1, rhobtb2, rhoc, rhof, rhog2, rhoh, rhoj, rhoq, rhou, rhov, ripk2, ripk3, ripk3l, ripk3l.2,
rnd1, rnd3, sack1b, sack1c, sack1d, sack1e, sack1f, sack1g, sack1h, samd15, scube1, scube2, sla, sla2, slc38a9, stam2, stk33, tamalin, tcp11l1, tcp11l2, tom1, tom1l1, tom1l2, tspear, ttbk1,
ttbk2, vrk1, vrk2, vrk3, XB22169588, XB5961369, xilr1, xilr2, xilr4, ywhab, ywhae, ywhag, ywhah, ywhaq, ywhaz, zmiz1

Identifier: GO:0007165
Parent terms: is a cellular process; is a regulation of cellular process; part of cell communication; part of signaling; part of cellular response to stimulus
Child terms with annotated genes: immune response-regulating signaling pathway (143); cell surface receptor signaling pathway (902); G protein-coupled receptor signaling pathway (1549); serotonin receptor signaling pathway (4); phototransduction (32); hormone-mediated signaling pathway (41); carbohydrate mediated signaling (1); signal transduction involved in regulation of gene expression (2); neuronal signal transduction (2); intracellular signal transduction (872); signal transduction in absence of ligand (9); bile acid signaling pathway (2); sphingolipid mediated signaling pathway (5); apoptotic signaling pathway (54); necroptotic signaling pathway (3); postsynaptic signal transduction (34); granzyme-mediated programmed cell death signaling pathway (3); ligand-gated ion channel signaling pathway (3)
